Organism: Homo sapiens
Source: miEAA, GO Annotations indirect mature

microRNAs (278):
hsa-let-7b-5p, hsa-miR-1-3p, hsa-miR-1-5p, hsa-miR-100-5p, hsa-miR-101-3p, hsa-miR-106a-5p, hsa-miR-106b-5p, hsa-miR-10a-5p, hsa-miR-122-5p, hsa-miR-1226-3p, hsa-miR-1226-5p, hsa-miR-124-3p, hsa-miR-127-3p, hsa-miR-128-1-5p, hsa-miR-128-2-5p, hsa-miR-129-5p, hsa-miR-1297, hsa-miR-1304-3p, hsa-miR-1304-5p, hsa-miR-1306-3p, hsa-miR-1321, hsa-miR-133a-3p, hsa-miR-133b, hsa-miR-1343-5p, hsa-miR-135a-3p,
hsa-miR-140-5p, hsa-miR-141-3p, hsa-miR-143-5p, hsa-miR-150-5p, hsa-miR-151a-3p, hsa-miR-153-3p, hsa-miR-1538, hsa-miR-155-5p, hsa-miR-15a-5p, hsa-miR-15b-5p, hsa-miR-16-5p, hsa-miR-17-5p, hsa-miR-181a-5p, hsa-miR-181b-5p, hsa-miR-181c-5p, hsa-miR-181d-5p, hsa-miR-1825, hsa-miR-186-5p, hsa-miR-1911-3p, hsa-miR-1914-3p, hsa-miR-192-5p, hsa-miR-195-5p, hsa-miR-1976, hsa-miR-19a-5p, hsa-miR-19b-1-5p,
hsa-miR-19b-2-5p, hsa-miR-200a-3p, hsa-miR-200b-3p, hsa-miR-200c-3p, hsa-miR-203b-5p, hsa-miR-204-3p, hsa-miR-20a-5p, hsa-miR-20b-5p, hsa-miR-21-5p, hsa-miR-212-5p, hsa-miR-215-3p, hsa-miR-215-5p, hsa-miR-216b-3p, hsa-miR-221-5p, hsa-miR-222-3p, hsa-miR-223-3p, hsa-miR-223-5p, hsa-miR-2277-5p, hsa-miR-2355-3p, hsa-miR-23a-3p, hsa-miR-25-5p, hsa-miR-26a-5p, hsa-miR-26b-5p, hsa-miR-296-3p, hsa-miR-29b-2-5p,
hsa-miR-30a-5p, hsa-miR-3133, hsa-miR-3135b, hsa-miR-3143, hsa-miR-3144-5p, hsa-miR-3150b-3p, hsa-miR-3153, hsa-miR-3162-5p, hsa-miR-3163, hsa-miR-3178, hsa-miR-3184-5p, hsa-miR-3191-3p, hsa-miR-3192-5p, hsa-miR-3194-3p, hsa-miR-3197, hsa-miR-320a-3p, hsa-miR-324-5p, hsa-miR-335-5p, hsa-miR-34a-5p, hsa-miR-3609, hsa-miR-3614-5p, hsa-miR-3617-5p, hsa-miR-3621, hsa-miR-3652, hsa-miR-3655,
hsa-miR-3663-5p, hsa-miR-3664-5p, hsa-miR-3670, hsa-miR-3675-3p, hsa-miR-3677-3p, hsa-miR-3680-3p, hsa-miR-371b-3p, hsa-miR-373-3p, hsa-miR-377-3p, hsa-miR-378j, hsa-miR-3925-3p, hsa-miR-3937, hsa-miR-3940-3p, hsa-miR-3942-3p, hsa-miR-3976, hsa-miR-421, hsa-miR-423-5p, hsa-miR-4258, hsa-miR-4262, hsa-miR-4279, hsa-miR-429, hsa-miR-4290, hsa-miR-4292, hsa-miR-4308, hsa-miR-4314,
hsa-miR-4427, hsa-miR-4430, hsa-miR-4433a-3p, hsa-miR-4433b-3p, hsa-miR-4448, hsa-miR-4455, hsa-miR-4460, hsa-miR-4463, hsa-miR-4464, hsa-miR-4465, hsa-miR-4477b, hsa-miR-448, hsa-miR-4499, hsa-miR-4505, hsa-miR-4639-3p, hsa-miR-4646-3p, hsa-miR-4646-5p, hsa-miR-4651, hsa-miR-4652-5p, hsa-miR-4655-3p, hsa-miR-4668-5p, hsa-miR-4677-3p, hsa-miR-4680-3p, hsa-miR-4684-5p, hsa-miR-4704-5p,
hsa-miR-4707-3p, hsa-miR-4710, hsa-miR-4716-5p, hsa-miR-4717-3p, hsa-miR-4722-3p, hsa-miR-4725-5p, hsa-miR-4727-3p, hsa-miR-4733-3p, hsa-miR-4739, hsa-miR-4745-3p, hsa-miR-4748, hsa-miR-4755-3p, hsa-miR-4756-5p, hsa-miR-4768-3p, hsa-miR-4782-5p, hsa-miR-4784, hsa-miR-4786-3p, hsa-miR-4796-3p, hsa-miR-4797-5p, hsa-miR-4802-3p, hsa-miR-491-5p, hsa-miR-5007-5p, hsa-miR-500b-3p, hsa-miR-504-3p, hsa-miR-508-5p,
hsa-miR-5087, hsa-miR-5089-5p, hsa-miR-511-3p, hsa-miR-5187-3p, hsa-miR-518c-5p, hsa-miR-5194, hsa-miR-519a-3p, hsa-miR-519b-3p, hsa-miR-519c-3p, hsa-miR-519d-3p, hsa-miR-526b-3p, hsa-miR-543, hsa-miR-548ah-5p, hsa-miR-548c-3p, hsa-miR-5581-3p, hsa-miR-5587-3p, hsa-miR-5587-5p, hsa-miR-5680, hsa-miR-5691, hsa-miR-5695, hsa-miR-5698, hsa-miR-5706, hsa-miR-574-5p, hsa-miR-5787, hsa-miR-587,
hsa-miR-603, hsa-miR-6077, hsa-miR-608, hsa-miR-6090, hsa-miR-615-3p, hsa-miR-619-5p, hsa-miR-622, hsa-miR-641, hsa-miR-6499-3p, hsa-miR-6500-3p, hsa-miR-6504-3p, hsa-miR-6506-5p, hsa-miR-651-3p, hsa-miR-6513-3p, hsa-miR-652-3p, hsa-miR-663b, hsa-miR-670-5p, hsa-miR-671-5p, hsa-miR-6718-5p, hsa-miR-6722-5p, hsa-miR-6727-3p, hsa-miR-6733-5p, hsa-miR-6734-5p, hsa-miR-6738-5p, hsa-miR-6739-5p,
hsa-miR-6747-3p, hsa-miR-6758-5p, hsa-miR-676-3p, hsa-miR-6760-5p, hsa-miR-6765-5p, hsa-miR-6773-3p, hsa-miR-6778-3p, hsa-miR-6780a-3p, hsa-miR-6781-5p, hsa-miR-6782-5p, hsa-miR-6784-5p, hsa-miR-6791-5p, hsa-miR-6794-3p, hsa-miR-6795-3p, hsa-miR-6804-5p, hsa-miR-6805-3p, hsa-miR-6810-5p, hsa-miR-6814-5p, hsa-miR-6815-3p, hsa-miR-6817-3p, hsa-miR-6826-3p, hsa-miR-6834-5p, hsa-miR-6839-5p, hsa-miR-6842-3p, hsa-miR-6847-3p,
hsa-miR-6856-5p, hsa-miR-6867-5p, hsa-miR-6873-3p, hsa-miR-6878-5p, hsa-miR-6879-3p, hsa-miR-6881-3p, hsa-miR-6882-3p, hsa-miR-6885-3p, hsa-miR-6887-3p, hsa-miR-7-5p, hsa-miR-708-3p, hsa-miR-7110-3p, hsa-miR-7111-3p, hsa-miR-7151-3p, hsa-miR-7152-3p, hsa-miR-744-5p, hsa-miR-7856-5p, hsa-miR-8055, hsa-miR-8062, hsa-miR-8063, hsa-miR-8068, hsa-miR-8073, hsa-miR-8485, hsa-miR-873-5p, hsa-miR-877-3p,
hsa-miR-93-5p, hsa-miR-939-5p, hsa-miR-942-3p

microRNA set: cell division site (GO:0032153)
